Abrothrix longipilis: curated Gene Ontology annotations
Source: UniProt-GOA
Evidence codes: ISS sequence or structural similarity

mitochondrial inner membrane (cellular component, GO:0005743)
- MT-CYB (Cytochrome b): located in, ISS
